ciliary pocket membrane
Homo sapiens, miEAA, miRPathDB GO Cellular component mature

microRNAs (4):
- hsa-miR-155-5p
- hsa-miR-574-5p
- hsa-miR-6867-5p
- hsa-miR-7-5p
